# adenylate cyclase-inhibiting dopamine receptor signaling pathway

Organism: Mus musculus
Source: Gene Ontology annotations
Aspect: biological process
Evidence codes: IBA biological aspect of ancestor; IDA direct assay; IEA electronic annotation; IGI genetic interaction; IMP mutant phenotype; ISO sequence orthology; ISS sequence or structural similarity

An adenylate cyclase-inhibiting G protein-coupled receptor signaling pathway initiated by dopamine binding to its receptor, and ending with the regulation of a downstream cellular process.

Genes annotated directly (7):
- Drd4 (dopamine receptor D4): acts upstream of or within, IMP (occurs in GABAergic neuron; occurs in globus pallidus) PMID:14684868 | involved in, IEA; ISS; ISO
- Drd2 (dopamine receptor D2): acts upstream of or within, IGI with Drd1 (occurs in corpus striatum) PMID:12223546; IGI with Adcy5 (occurs in corpus striatum) PMID:12223546; IDA (occurs in corpus striatum) PMID:12665504; IGI with Gnai2 PMID:7706278; 1 more | involved in, IDA PMID:32528175; IEA; IBA; ISO
- Flna (filamin, alpha): involved in, ISS; ISO
- Gnao1 (guanine nucleotide binding protein, alpha O): involved in, IEA; ISO
- Adcy5 (adenylate cyclase 5): acts upstream of or within, IGI with Drd2 (occurs in corpus striatum) PMID:12223546
- Gnai1 (G protein subunit alpha i1): involved in, IEA; ISO
- Drd3 (dopamine receptor D3): involved in, IEA; ISS; IBA; ISO

Identifier: GO:0007195
Synonyms: dopamine receptor, adenylate cyclase inhibiting pathway; dopamine receptor, adenylyl cyclase inhibiting pathway; inhibition of adenylate cyclase activity by dopamine receptor signalling pathway
Parent terms: is a adenylate cyclase-inhibiting G protein-coupled receptor signaling pathway; is a G protein-coupled dopamine receptor signaling pathway
